ZNF891 (zinc finger protein 891)
Homo sapiens, ChEA3 tissue library, ovary

Content: genes co-expressed with the factor in samples of this tissue

Co-expressed genes (300):
METTL2B FRK SLC9A4 TMEM212 TOGARAM2 ZNF26 WDPCP CDKL5 MORC4 AC009299.4 N4BP2L2 KPNA5 KIR3DX1 TMEM45A SULT1B1 CCDC125 C4orf36 GDPGP1 RBM22P2 ORC4 CLN3 INTU INO80C FAM228B AC009060.1
PLEKHA3 GLIPR1L2 FAM241A CA6 HNRNPA1P54 CCDC122 RILPL2 LRRC57 ZNF445 ZNF224 RP11-339B9.1 ABCC9 MPV17L LRRC69 ZNF66 PGBD4 SLC35E3 RNF125 SSTR2 ADAM32 FSIP2 TBC1D8B NDUFV3 SLC24A4 CACNA1A
PDP2 RPSAP48 SAG PEX26 RP11-308D16.2 FTO CACNA1D TSPAN10 SLC26A8 TRMT9B SCAND2P FPR2 RP11-586D19.1 AC110926.4 FGF13 TLCD2 CYSLTR1 AC156455.2 FAT2 CA5A NOPCHAP1 ZNF302 CHST6 SLC16A2 RPAP2
RP1-76C18.1 GSG1 KCNE4 WHAMMP3 NANOG RP5-994D16.11 TSLIG3C AGO3 MORN3 ARHGAP22 KLHL6 CYP3A5 NCALD CNR2 CDKL1 PCDHA4 MAPKAPK5 ATP9B RP11-617J18.1 GABPB2 CLNK FAM221A ZNF726 MDM4 GNRHR2
GPR82 ZNF793 ZNF554 ZNF37BP ZBTB8A IL12RB1 ASB3 PRKG1 RP11-307A17.2 PRR3 SEPTIN7P2 RABEPK RP11-124L9.2 GPM6A RP11-449H3.1 WDR31 INPP5B ASTN2 NIBAN3 SZT2 MTRFR MYLK3 REXO1L1P TRIM22 TTC7B
RPP14 RPL29P25 OPA3 LDHAL6CP HLA-DQA1 RP11-305B6.1 MIPOL1 KIN IRGQ ZNF674 ZNF506 ZNF844 ATXN3 HELB NMNAT1 HLA-V RP11-20I20.1 RP11-10O17.1 BTBD7P1 BLOC1S6 KCNJ2 GTF2IRD2 RP11-144O23.22 PTPN18 TBR1
CHST12 FRRS1L ANGPT2 LRMDA ZC3H11D LILRB4 P2RX5-TAX1BP3 DPPA4 FGL2 TRIM72 ZKSCAN3 TMEM182 TBCK KLRD1 PCDHB1 CFLAR ZNF670-ZNF695 HEPACAM MTND5P16 NEUROD1 ZBTB25 MS4A6A TCEANC2 ADAMTSL3 NEDD4
TMEM192 AKR1B15 LTBP2 ACBD7 ZNF605 PLA2G4C RASEF GIMAP2 DROSHA KLHL33 ODF2L CFAP54 LRRC34 ADAM29 ZNF665 CEP43 ZNF383 GGT5 TIGD1 GATD1 PAQR7 KCNJ3 HNRNPA1P70 REL RP11-503N18.5
POU5F2 GSG1L RP1-34L19.1 AP1M1 USP33 RP1-296G17.3 MTMR12 CLN5 C13orf42 DNAAF1 AC073065.3 ZNF587 SCGB3A2 AC010287.1 SLC4A1 ATAD3C ZNF397 RP3-499B10.3 AKR1B1P1 AC105339.1 TIPE1 C3orf70 SLC25A45 ZNF70 BTN3A2
CASP10 ZNF101 NUGGC BORCS8 ZNF843 CHMP3 GEMIN6 PSG2 SCIMP MINAR2 TMEM132B LCN15 SLC71A3P DCAF8 RP11-173G21.1 RP11-153M7.3 PCBD2 ZNF471 AL136097.1 ZNF154 UTP23 FEM1A ZNF264 GS1-115G20.2 SLITRK5
BCL6 SLC38A6 DLEU1 APOL4 MPLKIP KIAA1328 SLC25A48 LPAR4 AVIL ATF7IP2 ZNF439 KCNB1 SPP2 DNM1P47 DISP2 FAM3A TCF23 CRIPTO SVOP EPB41L4A KCNK6 RP11-491H9.3 PCSK7 CABP4 LGMNP1
ZNF490 PHLDB1 SPINK9 HYCC2 PCDHGA9 ACTR3C OSTCP8 IL17RA FBXO48 YWHAQP5 CFAP69 PDXDC2P DDHD1 GBP1P1 GIMAP7 ZNF566 ZNF785 ZBTB37 AC005086.2 IGHVII-20-3 NEGR1 PLEKHM3 INPP4A RPL29P12 TMEM266
